# amelogenesis imperfecta type 1E

Organism: Rattus norvegicus
Source: Alliance of Genome Resources disease annotations
Evidence codes: IEA electronic annotation

An amelogenesis imperfecta that has material basis in X-linked dominant mutation in the gene encoding amelogenin (AMELX).

Associated genes (1):
- Amelx (amelogenin, X-linked): implicated via orthology, IEA based on AMELX (Hsa), Amelx (Mmu)

Identifier: DOID:0110058
Synonyms: AI1E; AIH1; AMELOGENESIS IMPERFECTA, HYPOMATURATION TYPE, WITH SNOW-CAPPED TEETH; amelogenesis imperfecta hypomaturationtype with snow-capped teeth; amelogenesis imperfecta, hypoplastic/hypomaturation, X-linked 1; amelogenesis imperfecta, type 1E, with snow-capped teeth
Parent terms: is a X-linked dominant disease; is a amelogenesis imperfecta
